periventricular nodular heterotopia 9
Homo sapiens, Rat Genome Database disease ontology annotations

A periventricular nodular heterotopia characterized as a malformation of cortical development that has material basis in heterozygous mutation in the MAP1B gene on chromosome 5q13.

Identifier: DOID:0061246
Synonyms: PVNH9
Parent terms: is a periventricular nodular heterotopia; is a autosomal dominant disease
Evidence codes: IAGP association of genotype and phenotype

Genes annotated directly (1):
- MAP1B (microtubule associated protein 1B): IAGP from ClinVar; IAGP from OMIM; IAGP from ClinVar PMID:25741868; 2 more
